Disease: hypochondrogenesis
Species: Mus musculus
Database: Alliance of Genome Resources disease annotations
Description: An osteochondrodysplasia that has material basis in a mutation in the COL2A1 gene which affects bone growth and results in a small body, hydrops fetalis, and abnormal ossification located in vertebral column or located in pelvis. The disease has symptom enlarged abdomen.
Identifier: DOID:0080044
Parent terms: is a monogenic disease; is a osteochondrodysplasia
Evidence codes: TAS traceable author statement

Associated genes (1):
- Col2a1 (collagen, type II, alpha 1): implicated, TAS (Tg(Col2a1*G574S)1Waho) PMID:9022054
